# Malignant Cystosarcoma Phyllodes

Organism: Homo sapiens
Source: DisGeNET, curated associations
Class: Neoplastic Process

Associated genes (5):
- FLNA (filamin A): score 0.30; CTD; 1 papers
- RARA (retinoic acid receptor alpha): score 0.30; CTD; 1 papers
- KMT2D (lysine methyltransferase 2D): score 0.30; CTD; 1 papers
- MED12 (mediator complex subunit 12): score 0.30; CTD; 1 papers
- SETD2 (SET domain containing 2, histone lysine methyltransferase): score 0.30; CTD; 1 papers

UMLS: C0600066
